Disease: anterolateral myocardial infarction
Species: Rattus norvegicus
Database: Rat Genome Database disease ontology annotations
Description: MYOCARDIAL INFARCTION in which the anterior wall of the heart is involved. Anterior wall myocardial infarction is often caused by occlusion of the left anterior descending coronary artery. It can be categorized as anteroseptal or anterolateral wall myocardial infarction.
Identifier: DOID:5845
Synonyms: acute anterior wall myocardial infarction; anterior wall myocardial infarction; anterolateral myocardial infarctions
Parent terms: is a myocardial infarction
Evidence codes: ISO sequence orthology

Genes annotated directly (2):
- Serpine1 (serpin family E member 1): ISO PMID:12615902 | disease progression, ISO PMID:12615902
- Edn1 (endothelin 1): ISO PMID:12581682
